Organism: Mus musculus
Source: Alliance of Genome Resources disease annotations
Evidence codes: IEA electronic annotation

Associated genes (1):
- Ssu2 (ssu-2 homolog): implicated via orthology, IEA based on SSUH2 (Hsa)

Disease: dentin dysplasia type IC
A dentin dysplasia characterized by tooth crowns that are normal in morphology, form, and color and roots that are short, blunt, and malformed, resulting in severe tooth hypermobility starting in late childhood followed by spontaneous tooth loss around 20 years of age, that has material basis in heterozygous mutation in the SSUH2 gene on chromosome 3p25.
Identifier: DOID:0070706
Synonyms: DENTIN DYSPLASIA, TYPE IC
Parent terms: is a autosomal dominant disease; is a dentin dysplasia
